HYDIN
Homo sapiens, Harmonizome dataset Pathway Commons Protein-Protein Interactions

HYDIN, axonemal central pair apparatus protein. This gene encodes a protein that may be involved in cilia motility. Mutations in this gene cause of autosomal recessive primary ciliary dyskinesia-5, a disorder characterized by the accumulation of cerebrospinal fluid within the ventricles of the brain. A duplicate copy of this gene has been found in humans on chromosome 1. [provided by RefSeq, Jan 2013] (NCBI Entrez Gene Database, 54768)

Link: http://www.ncbi.nlm.nih.gov/gene/54768
Set type: interacting protein
Association: protein-protein associations from low-throughput or high-throughput protein-protein interaction data
Measurement: association by data aggregation

Genes (2):
- UBC (ubiquitin C)
- PPP1CA (protein phosphatase 1 catalytic subunit alpha)
